Organism: Homo sapiens
Source: Harmonizome
Chemical ligand-receptor interactions curated by experts

## P'-geranyl 3 5 9-trihydroxy-3-methylnonanate 9-diphosphate
Genes: MVD

## sphingosine kinase inhibitor
Genes: SPHK1, SPHK2

## ethyl 4-{2-hydroxy-3-[(propan-2-yl)amino]propoxy}benzoate
Genes: FDFT1

## B-9958
Genes: BDKRB1

## isopentenyl diphosphate
A prenol phosphate comprising 3-methylbut-3-en-1-ol having an O-diphosphate substituent. (Chemical Entities of Biological Interest Ontology, CHEBI_16584)
Genes: FDPS, MVK, TRPA1, TRPV3

## (3α 5β 12α 17xi)-3-hydroxy-21-[(2R 4R)-4-hydroxy-6-oxotetrahydro-2H-pyran-2-yl]pregnan-12-yl (2S)-2-methylbutanoate
Genes: HMGCR

## (1S 2S 3S 4S)-3 4-bis({butyl[(4-phenoxyphenyl)methyl]carbamoyl})cyclobutane-1 2-dicarboxylic acid
Genes: FDFT1

## 4-[dimethyl(9-phenylnonyl)azaniumyl]butane-1-sulfonate
Genes: FDFT1

## γ-hydroxybutyric acid
Genes: HCAR1

## (S)-α-methylhistamine
Genes: HRH3, HRH4

## D-aspartate
An aspartate(2-) that is the conjugate base of D-aspartate(1-). (Chemical Entities of Biological Interest Ontology, CHEBI_29994)
Genes: GRIN1, GRIN2A, GRIN2B, GRIN2C, GRIN2D

## CYM-5442
Genes: S1PR1

## 6-fluoromevalonate 5-diphosphate
Genes: MVD

## {3-[4-phenyl-2-(prop-2-en-1-yl)phenoxy]propyl}(propan-2-yl)amine
Genes: FDFT1

## tolyacetyl-c[DCys-Apa-DTrp-Orn-Val-Cys]-His-amide
Genes: UTS2R

## beta-ergocriptine
Genes: DRD5

## pandinotoxin-K α
Genes: KCNA2

## [Mpa1 D-Tyr(Et)2 D-Tic7 D-Tic9]OT
Genes: OXTR

## (6R 7R)-1-[(4S 5R)-4-(acetyloxy)-5-benzyl-3-methylidenehexyl]-4 7-dihydroxy-6-(tetradecyloxy)-2 8-dioxabicyclo[3.2.1]octane-3 4 5-tricarboxylic acid
Genes: FDFT1

## L-βγ-meATP
Genes: P2RX1

## 5-ethyl-4-oxo-5-phenyl-4 5-dihydro-furan-2-carboxylic acid
Genes: HCAR3

## TAK-070
Genes: BACE1

## phosphatidyl (3 5) inositol biphosphate
Genes: MCOLN1

## α-linolenic acid
A linolenic acid with cis-double bonds at positions 9, 12 and 15. Shown to have an antithrombotic effect. (Chemical Entities of Biological Interest Ontology, CHEBI_27432)
Genes: FFAR1, FFAR4

## (3R 5S 6E)-7-[4-(4-fluorophenyl)-2-(N-methylmethanesulfonamido)-6-(propan-2-yl)pyrimidin-5-yl]-3 5-dihydroxyhept-6-enoic acid
Genes: HMGCR

## 4α-PDH
Genes: TRPV4

## N/OFQ-NH2
Genes: OPRL1

## (4R)-6-[(E)-2-[6-tert-butyl-4-(4-fluorophenyl)-2-(propan-2-yl)pyridin-3-yl]ethenyl]-4-hydroxyoxan-2-one
Genes: HMGCR

## GIP-(6-30)-amide
Genes: GIPR

## 7α-hydroxycholesterol
The 7alpha-hydroxy derivative of cholesterol. (Chemical Entities of Biological Interest Ontology, CHEBI_17500)
Genes: GPR183


Collection: Guide to Pharmacology Chemical Ligands of Receptors
